microRNA set: sinoatrial node cell fate commitment (GO:0060930)
Species: Homo sapiens
Database: miEAA, GO Annotations indirect mature

microRNAs (33):
- hsa-miR-101-3p
- hsa-miR-1206
- hsa-miR-1226-3p
- hsa-miR-1267
- hsa-miR-1277-5p
- hsa-miR-144-3p
- hsa-miR-190a-3p
- hsa-miR-2681-5p
- hsa-miR-3149
- hsa-miR-33a-3p
- hsa-miR-3668
- hsa-miR-376a-2-5p
- hsa-miR-3935
- hsa-miR-4329
- hsa-miR-4422
- hsa-miR-449b-3p
- hsa-miR-4524a-3p
- hsa-miR-4735-5p
- hsa-miR-4775
- hsa-miR-5011-5p
- hsa-miR-5585-3p
- hsa-miR-5591-3p
- hsa-miR-568
- hsa-miR-590-3p
- hsa-miR-646
- hsa-miR-6505-5p
- hsa-miR-6516-3p
- hsa-miR-653-5p
- hsa-miR-6758-3p
- hsa-miR-6807-5p
- hsa-miR-6835-3p
- hsa-miR-8068
- hsa-miR-95-5p
